protein-DNA complex disassembly
Homo sapiens, Harmonizome dataset GO Biological Process Annotations 2025

The disaggregation of a protein-DNA complex into its constituent components. (Gene Ontology, GO_0032986)

Link: http://amigo.geneontology.org/amigo/term/GO:0032986
Set type: biological process
Association: gene-biological process associations from curated gene annotations
Measurement: association by literature curation

Genes (23):
ARID1A ARID2 ATAD2 ATAD2B GRWD1 H2AC25 H2BC1 HMGA1 MYC NFE2 RPL23 SET SMARCA4 SMARCB1 SMARCC1 SMARCC2 SMARCD1 SMARCD2 SMARCD3 SMARCE1 SSRP1 SUPT16H TNP1
